Organism: Caenorhabditis elegans
Source: WormEnrichr library Anatomic Associations WormBase 2018
Set type: genes associated with an anatomical structure

Genes (27):
- ida-1 (Receptor-type tyrosine-protein phosphatase-like ida-1)
- dmd-3 (Doublesex- and mab-3-related transcription factor dmd-3)
- mab-21 (Protein male abnormal 21)
- che-2 (WD_REPEATS_REGION domain-containing protein)
- unc-130 (Forkhead box protein unc-130)
- ceh-13 (Homeobox protein ceh-13)
- eat-20 (Abnormal pharyngeal pumping eat-20)
- mec-6 (Mechanosensory abnormality protein 6)
- bbs-1 (BBSome complex member BBS1)
- pkd-2 (Polycystin-2)
- mab-20 (Semaphorin-2A)
- arl-13 (ADP-ribosylation factor-like protein 13B)
- osm-12 (BBSome complex member bbs-7)
- mab-3 (Protein male abnormal 3)
- bbs-2 (BBSome complex member bbs-2)
- ins-2 (putative insulin-like peptide beta-type 2)
- che-13 (Intraflagellar transport protein che-13)
- sop-3 (Mediator complex subunit 1;Mediator of RNA polymerase II transcription subunit 1.1)
- unc-17 (Vesicular acetylcholine transporter unc-17)
- mab-23 (DM domain-containing protein mab-23)
- cho-1 (High-affinity choline transporter 1)
- bbs-8 (Tetratricopeptide repeat protein 8)
- ldb-1 (LIM domain-binding protein 1;LIM interaction domain-containing protein)
- lov-1 (Location of vulva defective 1)
- arl-6 (ADP-ribosylation factor-like protein 6)
- bbs-5 (BBSome complex member bbs-5)
- osm-5 (Intraflagellar transport protein 88 homolog)

Gene list: R4A(WBbt:0008394)
